# TFAP2A (transcription factor AP-2 alpha) (part 1 of 2)

Organism: Homo sapiens
Source: TFLink, small-scale evidence

Targets (332):
- VHL: chromatin immunoprecipitation assay, inferred by curator [GTRD, TRED]; PMID 27924024, 17202159
- GFAP: chromatin immunoprecipitation assay, inferred by curator [GTRD, TRED]; PMID 27924024, 17202159
- ESR1: chromatin immunoprecipitation assay, inferred by curator [GTRD, IntAct_via_DoRothEA, ReMap]; PMID 29126285, 27924024, 24234451, 24835590
- PTEN: chromatin immunoprecipitation assay, inferred by curator [GTRD, ReMap, TRRUST]; PMID 27924024, 29087512, 29126285, 18316341
- SLC11A1: inferred by curator [TRED]; PMID 17202159
- ADH6: inferred by curator [TRED]; PMID 17202159
- REL: chromatin immunoprecipitation assay, inferred by curator [FANTOM4_via_DoRothEA, GTRD, ReMap]; PMID 29126285, 8666258, 27924024, 20211142
- SOD1: inferred by curator [TRED]; PMID 17202159
- GH2: chromatin immunoprecipitation assay, inferred by curator [ReMap, TRED]; PMID 29126285, 17202159
- FAS: chromatin immunoprecipitation assay, inferred by curator [GTRD, TRED, TRRUST]; PMID 7528667, 17202159, 29087512, 27924024
- DBH: chromatin immunoprecipitation assay, inferred by curator [GTRD, TRED, TRRUST]; PMID 17202159, 29087512, 11146001, 27924024
- ETS2: chromatin immunoprecipitation assay, inferred by curator [GTRD, TRED]; PMID 27924024, 17202159
- CD58: chromatin immunoprecipitation assay, inferred by curator [GTRD, ReMap, TRED]; PMID 29126285, 27924024, 17202159
- TIMP2: chromatin immunoprecipitation assay, inferred by curator [GTRD, TRED, TRRUST]; PMID 8810321, 17202159, 29087512, 27924024
- PCSK6: chromatin immunoprecipitation assay, inferred by curator [GTRD, TRED]; PMID 27924024, 17202159
- BCL2: chromatin immunoprecipitation assay, inferred by curator [GTRD, HTRI, ReMap, TRRUST]; PMID 12391156, 16533807, 29126285, 27924024, 29087512, 22900683
- MYO6: chromatin immunoprecipitation assay, inferred by curator [GTRD, ReMap, TRED]; PMID 29126285, 27924024, 17202159
- MYC: chromatin immunoprecipitation assay, inferred by curator [FANTOM4_via_DoRothEA, GTRD, ReMap, TRED]; PMID 29126285, 20211142, 7555706, 27924024, 17202159
- GM2A: chromatin immunoprecipitation assay, inferred by curator [GTRD, TRED]; PMID 27924024, 17202159
- PA2G4: chromatin immunoprecipitation assay, inferred by curator [GTRD, ReMap, TRED]; PMID 29126285, 27924024, 17202159
- DHX8: chromatin immunoprecipitation assay, inferred by curator [GTRD, ReMap, TRED]; PMID 29126285, 27924024, 17202159
- GALNT3: chromatin immunoprecipitation assay, inferred by curator [GTRD, TRED, TRRUST]; PMID 17202159, 29087512, 27924024, 10626815
- REV3L (REV3 like, DNA directed polymerase zeta catalytic subunit): chromatin immunoprecipitation assay, inferred by curator [GTRD, ReMap, TRED]; PMID 29126285, 27924024, 17202159
- CLU: chromatin immunoprecipitation assay, inferred by curator [GTRD, TRED]; PMID 27924024, 17202159
- AKR1C1: inferred by curator [TRED]; PMID 17202159
- GNAI2: chromatin immunoprecipitation assay, inferred by curator [GTRD, TRED]; PMID 27924024, 17202159
- FXR2: chromatin immunoprecipitation assay, inferred by curator [FANTOM4_via_DoRothEA, GTRD, ReMap]; PMID 16886907, 29126285, 27924024, 20211142
- SLC19A1: chromatin immunoprecipitation assay, inferred by curator [GTRD, ReMap, TRED, TRRUST]; PMID 12228234, 29126285, 27924024, 17202159, 29087512
- KIF2A: chromatin immunoprecipitation assay, inferred by curator [GTRD, ReMap, TRED]; PMID 29126285, 27924024, 17202159
- IFNGR1: chromatin immunoprecipitation assay, inferred by curator [GTRD, TRED]; PMID 27924024, 17202159
- BFSP2 (beaded filament structural protein 2): inferred by curator [TRED]; PMID 17202159
- PECAM1: chromatin immunoprecipitation assay, inferred by curator [GTRD, TRED]; PMID 27924024, 17202159
- HTT: chromatin immunoprecipitation assay, inferred by curator [GTRD, TRED, TRRUST]; PMID 17202159, 11483245, 29087512, 27924024
- FBLN1: chromatin immunoprecipitation assay, inferred by curator [GTRD, TRED]; PMID 27924024, 17202159
- DECR1: chromatin immunoprecipitation assay, inferred by curator [GTRD, ReMap, TRED]; PMID 29126285, 27924024, 17202159
- NOS1: chromatin immunoprecipitation assay, inferred by curator [GTRD, TRED]; PMID 27924024, 17202159
- NT5E: chromatin immunoprecipitation assay, inferred by curator [GTRD, TRED]; PMID 27924024, 17202159
- GUCA2A: chromatin immunoprecipitation assay, inferred by curator [GTRD, ReMap, TRED]; PMID 29126285, 27924024, 17202159
- GUCA2B: chromatin immunoprecipitation assay, inferred by curator [ReMap, TRED]; PMID 29126285, 17202159
- VEGFA: chromatin immunoprecipitation assay, electrophoretic mobility shift assay, inferred by curator [GTRD, HTRI, ReMap, TRED, TRRUST]; PMID 29126285, 9049304, 11731421, 27924024, 17202159, 29087512 and 1 more
- CRX: chromatin immunoprecipitation assay, inferred by curator [GTRD, TRED, TRRUST]; PMID 12408971, 17202159, 29087512, 27924024
- DCBLD2: chromatin immunoprecipitation assay, inferred by curator [GTRD, TRRUST]; PMID 20525283, 29087512, 22468095, 27924024
- TNPO1: chromatin immunoprecipitation assay, inferred by curator [GTRD, TRED]; PMID 27924024, 17202159
- ITGB1: chromatin immunoprecipitation assay, inferred by curator [GTRD, ReMap, TRED]; PMID 29126285, 27924024, 17202159
- HAL (histidine ammonia-lyase): inferred by curator [TRED]; PMID 17202159
- NME3: chromatin immunoprecipitation assay, electrophoretic mobility shift assay, inferred by curator [GTRD, HTRI, TRED, TRRUST]; PMID 9067290, 27924024, 17202159, 29087512, 22900683
- F2R: chromatin immunoprecipitation assay, inferred by curator [GTRD, HTRI, TRED, TRRUST]; PMID 20805990, 27924024, 17202159, 29087512, 22900683, 12975361
- OXTR: chromatin immunoprecipitation assay, inferred by curator [GTRD, TRED]; PMID 27924024, 17202159
- SPRY2: chromatin immunoprecipitation assay, inferred by curator [GTRD, ReMap, TRED, TRRUST]; PMID 29126285, 14644509, 27924024, 17202159, 29087512
- PVR: DNase I footprinting, electrophoretic mobility shift assay, inferred by curator [HTRI, TRRUST]; PMID 29087512, 22900683, 9880562
- HGF: chromatin immunoprecipitation assay, inferred by curator [GTRD, TRRUST]; PMID 10860846, 29087512, 27924024
- POLA2: chromatin immunoprecipitation assay, inferred by curator [GTRD, TRED]; PMID 27924024, 17202159
- CHRM3: chromatin immunoprecipitation assay, inferred by curator [GTRD, ReMap, TRED]; PMID 29126285, 27924024, 17202159
- KCNA5 (potassium voltage-gated channel subfamily A member 5): chromatin immunoprecipitation assay, inferred by curator [GTRD, TRED]; PMID 27924024, 17202159
- PRNP: chromatin immunoprecipitation assay, inferred by curator [GTRD, ReMap, TRED]; PMID 29126285, 27924024, 17202159
- MUC4: chromatin immunoprecipitation assay, inferred by curator [GTRD, TRRUST]; PMID 17621592, 29087512, 11418607, 27924024
- NPR1: chromatin immunoprecipitation assay, inferred by curator [GTRD, TRED]; PMID 27924024, 17202159
- CCNB1: chromatin immunoprecipitation assay, inferred by curator [GTRD, TRED, TRRUST]; PMID 17202159, 7739559, 29087512, 27924024
- ITGA2 (integrin subunit alpha 2): chromatin immunoprecipitation assay, inferred by curator [GTRD, ReMap, TRED]; PMID 29126285, 27924024, 17202159
- IL3: inferred by curator [TRED]; PMID 17202159
- ATP2A2: chromatin immunoprecipitation assay, inferred by curator [GTRD, TRED]; PMID 27924024, 17202159
- CHGA (chromogranin A): chromatin immunoprecipitation assay, inferred by curator [GTRD, TRED]; PMID 27924024, 17202159
- DEFB104A;DEFB104B: inferred by curator [TRED]; PMID 17202159
- SPHK1: chromatin immunoprecipitation assay, inferred by curator [GTRD, TRED]; PMID 27924024, 17202159
- TH (tyrosine hydroxylase): chromatin immunoprecipitation assay, inferred by curator [GTRD, TRED, TRRUST]; PMID 17202159, 29087512, 11146001, 27924024
- NHLH1: inferred by curator [TRED]; PMID 17202159
- SP1: chromatin immunoprecipitation assay, electrophoretic mobility shift assay, inferred by curator [GTRD, HTRI, ReMap, TRED]; PMID 29126285, 1634545, 27924024, 17202159, 22900683
- MIP: chromatin immunoprecipitation assay, inferred by curator [GTRD, ORegAnno, PAZAR, TRED]; PMID 17202159, 18971253, 27924024, 26578589
- NID1: chromatin immunoprecipitation assay, inferred by curator [GTRD, TRED]; PMID 27924024, 17202159
- FOXA1: chromatin immunoprecipitation assay, inferred by curator [GTRD, IntAct_via_DoRothEA, ReMap, TRRUST]; PMID 29126285, 24234451, 27924024, 24835590, 29087512, 22577344
- FLI1: chromatin immunoprecipitation assay, inferred by curator [GTRD, TRED]; PMID 27924024, 17202159
- APP: chromatin immunoprecipitation assay, electrophoretic mobility shift assay, inferred by curator [GTRD, HTRI, TRRUST]; PMID 27924024, 22900683, 29087512, 17651731
- MT1A: chromatin immunoprecipitation assay, inferred by curator [GTRD, TRED]; PMID 27924024, 17202159
- KRT16 (keratin 16): chromatin immunoprecipitation assay, inferred by curator [GTRD, TRED]; PMID 27924024, 17202159
- ADD1: chromatin immunoprecipitation assay, inferred by curator [GTRD, ReMap, TRED]; PMID 29126285, 27924024, 17202159
- MIPEP: chromatin immunoprecipitation assay, inferred by curator [GTRD, ReMap, TRED]; PMID 29126285, 27924024, 17202159
- LNPEP: chromatin immunoprecipitation assay, inferred by curator [GTRD, ReMap, TRRUST]; PMID 15894523, 29087512, 29126285, 27924024
- KRT14: inferred by curator [TRED]; PMID 17202159
- PRKCA: chromatin immunoprecipitation assay, inferred by curator [GTRD, ReMap, TRED, TRRUST]; PMID 29126285, 27924024, 17202159, 29087512, 12269829
- FASN: chromatin immunoprecipitation assay, inferred by curator [GTRD, TRED, TRRUST]; PMID 7528667, 17202159, 29087512, 27924024
- HCK: chromatin immunoprecipitation assay, inferred by curator [GTRD, TRED]; PMID 27924024, 17202159
- CD36: inferred by curator [TRED]; PMID 17202159
- IMPDH2: chromatin immunoprecipitation assay, inferred by curator [GTRD, TRRUST]; PMID 27924024, 29087512, 7896827
- HPGDS: inferred by curator [TRED]; PMID 17202159
- RAD51B: inferred by curator [TRED]; PMID 17202159
- APC: chromatin immunoprecipitation assay, inferred by curator [GTRD, ReMap, TRED]; PMID 29126285, 27924024, 17202159
- ANOS1: chromatin immunoprecipitation assay, inferred by curator [GTRD, TRED]; PMID 27924024, 17202159
- ATF2: chromatin immunoprecipitation assay, inferred by curator [GTRD, TRED]; PMID 27924024, 17202159
- KRT17: chromatin immunoprecipitation assay, inferred by curator [GTRD, TRED]; PMID 27924024, 17202159
- GPX4: chromatin immunoprecipitation assay, inferred by curator [GTRD, TRED, TRRUST]; PMID 17202159, 10428483, 29087512, 27924024
- HOXA4: chromatin immunoprecipitation assay, inferred by curator [GTRD, ReMap, TRED, TRRUST]; PMID 29126285, 8759021, 27924024, 17202159, 29087512
- POMC: inferred by curator [TRED]; PMID 17202159
- PFKFB3 (6-phosphofructo-2-kinase/fructose-2,6-biphosphatase 3): chromatin immunoprecipitation assay, inferred by curator [GTRD, ReMap, TRED]; PMID 29126285, 27924024, 17202159
- IL2RB: chromatin immunoprecipitation assay, inferred by curator [GTRD, TRED]; PMID 27924024, 17202159
- MYB: chromatin immunoprecipitation assay, inferred by curator [ReMap, TRED]; PMID 29126285, 17202159
- BACE1: chromatin immunoprecipitation assay, inferred by curator [GTRD, TRED, TRRUST]; PMID 17202159, 15059977, 29087512, 27924024
- TRIM27: chromatin immunoprecipitation assay, inferred by curator [GTRD, TRED]; PMID 27924024, 17202159
- ELN: chromatin immunoprecipitation assay, inferred by curator [GTRD, TRED]; PMID 27924024, 17202159
- GRIN2B: chromatin immunoprecipitation assay, inferred by curator [GTRD, TRED]; PMID 27924024, 17202159
- IGFBP2: inferred by curator [TRED]; PMID 17202159
- HMOX1: chromatin immunoprecipitation assay, inferred by curator [GTRD, TRED, TRRUST]; PMID 8016102, 17202159, 29087512, 27924024
- ACHE: chromatin immunoprecipitation assay, inferred by curator [GTRD, ORegAnno, PAZAR, ReMap, TRED, TRRUST]; PMID 29126285, 26578589, 7559515, 18971253, 27924024, 17202159 and 1 more
- ALOX5AP: chromatin immunoprecipitation assay, inferred by curator [GTRD, TRED]; PMID 27924024, 17202159
- PCDHB11: inferred by curator [TRED]; PMID 17202159
- SERPINA3: inferred by curator [TRED]; PMID 17202159
- DRD1: chromatin immunoprecipitation assay, inferred by curator [GTRD, ReMap, TRED]; PMID 29126285, 27924024, 17202159
- GALNS: chromatin immunoprecipitation assay, inferred by curator [GTRD, ReMap, TRED]; PMID 29126285, 27924024, 17202159
- DHX34 (DExH-box helicase 34): chromatin immunoprecipitation assay, inferred by curator [GTRD, ReMap, TRED]; PMID 29126285, 27924024, 17202159
- BRS3: inferred by curator [TRRUST]; PMID 17355223, 29087512
- PGRMC1: chromatin immunoprecipitation assay, inferred by curator [GTRD, TRED]; PMID 27924024, 17202159
- APEX1 (apurinic/apyrimidinic endodeoxyribonuclease 1): chromatin immunoprecipitation assay, inferred by curator [GTRD, ReMap, TRED]; PMID 29126285, 27924024, 17202159
- ATP2A3: chromatin immunoprecipitation assay, inferred by curator [GTRD, ReMap, TRED]; PMID 29126285, 27924024, 17202159
- SYT1: chromatin immunoprecipitation assay, inferred by curator [GTRD, TRED]; PMID 27924024, 17202159
- CXCL5: inferred by curator [TRED]; PMID 17202159
- BCKDHA: chromatin immunoprecipitation assay, inferred by curator [GTRD, ReMap, TRED]; PMID 29126285, 27924024, 17202159
- IGFBP3: chromatin immunoprecipitation assay, inferred by curator [GTRD, TRED]; PMID 27924024, 17202159
- ADM: chromatin immunoprecipitation assay, electrophoretic mobility shift assay, inferred by curator [GTRD, HTRI, TRED, TRRUST]; PMID 27924024, 10848972, 17202159, 29087512, 22900683
- SRM (spermidine synthase): chromatin immunoprecipitation assay, inferred by curator [GTRD, TRED]; PMID 27924024, 17202159
- GALC: chromatin immunoprecipitation assay, inferred by curator [GTRD, TRED]; PMID 27924024, 17202159
- HTR4 (5-hydroxytryptamine receptor 4): inferred by curator [TRED]; PMID 17202159
- CDH1: chromatin immunoprecipitation assay, inferred by curator [GTRD, HTRI, TRRUST]; PMID 12391156, 27924024, 17224907, 29087512, 22900683
- ADRB1: chromatin immunoprecipitation assay, inferred by curator [GTRD, TRED]; PMID 27924024, 17202159
- SLC25A21: chromatin immunoprecipitation assay, inferred by curator [GTRD, TRED]; PMID 27924024, 17202159
- MADCAM1: chromatin immunoprecipitation assay, inferred by curator [GTRD, TRED]; PMID 27924024, 17202159
- SERPINB2: inferred by curator [TRED]; PMID 17202159
- ATP1A3: chromatin immunoprecipitation assay, inferred by curator [GTRD, ReMap, TRED]; PMID 29126285, 27924024, 17202159
- NTRK3 (neurotrophic receptor tyrosine kinase 3): chromatin immunoprecipitation assay, inferred by curator [GTRD, TRED]; PMID 27924024, 17202159
- ABCD2: inferred by curator [TRED]; PMID 17202159
- CSTA: inferred by curator [TRED]; PMID 17202159
- MGAT3: chromatin immunoprecipitation assay, inferred by curator [GTRD, TRED]; PMID 27924024, 17202159
- HMGCS2: inferred by curator [TRED]; PMID 17202159
- PENK: chromatin immunoprecipitation assay, inferred by curator [ORegAnno, PAZAR, ReMap, TRED]; PMID 29126285, 17202159, 18971253, 26578589
- APOE: chromatin immunoprecipitation assay, inferred by curator [GTRD, TRED]; PMID 27924024, 17202159
- LTC4S: chromatin immunoprecipitation assay, inferred by curator [GTRD, TRED]; PMID 27924024, 17202159
- GAST: inferred by curator [TRED, TRRUST]; PMID 17202159, 29087512, 2566164
- CTF1: chromatin immunoprecipitation assay, inferred by curator [GTRD, ReMap, TRED]; PMID 29126285, 27924024, 17202159
- CD79A: inferred by curator [TRED]; PMID 17202159
- GPC3 (glypican 3): chromatin immunoprecipitation assay, inferred by curator [GTRD, TRED]; PMID 27924024, 17202159
- DSG1: inferred by curator [TRED]; PMID 17202159
- IGFBP5: chromatin immunoprecipitation assay, electrophoretic mobility shift assay, inferred by curator [GTRD, HTRI, TRRUST]; PMID 29087512, 22900683, 7559606, 27924024
- PARP1: chromatin immunoprecipitation assay, inferred by curator [GTRD, ReMap, TRED]; PMID 29126285, 27924024, 17202159
- SOS1: chromatin immunoprecipitation assay, inferred by curator [GTRD, TRED]; PMID 27924024, 17202159
- PEX3: chromatin immunoprecipitation assay, inferred by curator [GTRD, ReMap, TRED]; PMID 29126285, 27924024, 17202159
- CXCL8: chromatin immunoprecipitation assay, inferred by curator [GTRD, ReMap, TRED]; PMID 29126285, 27924024, 17202159
- GLI1: chromatin immunoprecipitation assay, inferred by curator [GTRD, TRED]; PMID 27924024, 17202159
- CD7: chromatin immunoprecipitation assay, inferred by curator [GTRD, TRED]; PMID 27924024, 17202159
- SEL1L: chromatin immunoprecipitation assay, inferred by curator [GTRD, ReMap, TRED]; PMID 29126285, 27924024, 17202159
- ATP12A (ATPase H+/K+ transporting non-gastric alpha2 subunit): inferred by curator [TRED]; PMID 17202159
- LOC102724560 (cystathionine beta-synthase like): inferred by curator [TRED]; PMID 17202159
- NR3C1: chromatin immunoprecipitation assay, inferred by curator [FANTOM4_via_DoRothEA, GTRD, TRED, TRRUST]; PMID 20211142, 27924024, 7794935, 17202159, 29087512
- PTGDS: chromatin immunoprecipitation assay, inferred by curator [GTRD, TRED]; PMID 27924024, 17202159
- CD82: chromatin immunoprecipitation assay, inferred by curator [GTRD, TRRUST]; PMID 15580298, 29087512, 27924024
- HSD17B2: inferred by curator [TRED]; PMID 17202159
- TAF7: chromatin immunoprecipitation assay, electrophoretic mobility shift assay, inferred by curator [GTRD, HTRI, ReMap, TRED, TRRUST]; PMID 29126285, 12364593, 27924024, 17202159, 29087512, 22900683
- DSG3: inferred by curator [TRED]; PMID 17202159
- TIMP1: chromatin immunoprecipitation assay, inferred by curator [GTRD, TRED]; PMID 27924024, 17202159
- FREM2: chromatin immunoprecipitation assay, inferred by curator [GTRD, IntAct_via_DoRothEA, ReMap]; PMID 29126285, 27924024, 24234451, 24835590
- HIP1: chromatin immunoprecipitation assay, inferred by curator [GTRD, ReMap, TRED, TRRUST]; PMID 11517213, 29126285, 27924024, 17202159, 29087512
- CITED1: chromatin immunoprecipitation assay, inferred by curator [GTRD, TRED]; PMID 27924024, 17202159
- ERVW-1: chromatin immunoprecipitation assay, inferred by curator [GTRD, TRED]; PMID 27924024, 17202159
- CBLIF: inferred by curator [TRED]; PMID 17202159
- PLAT: chromatin immunoprecipitation assay, inferred by curator [GTRD, TRED]; PMID 27924024, 17202159
- HSD17B4: inferred by curator [TRED]; PMID 17202159
- CNTN1: inferred by curator [TRED]; PMID 17202159
